Organism: Homo sapiens
Source: Enrichr library DisGeNET
Set type: genes associated with a disease
Resource: https://www.disgenet.org

Genes (235):
CAMTA1, TIMP1, TNC, SLC35C1, MBL2, CXCL2, IL17F, TNF, LBP, NAMPT, IL1A, MAPK1, MUC4, DKK1, WNT5A, NFKBIL1, MSMB, GGT1, PTGS2, TGM4, CLU, DEFB103A, AQP3, SIGLEC5, CD14,
TNFSF13, IL6, LTA, FN1, IFNG, ERVK-18, NPY, TLR9, CTSC, CDKN2B, JCHAIN, NOD2, MMP8, GGTLC3, NTRK1, TNFRSF11A, KCNQ5, IL1RN, VEGFA, LEP, AP3B1, AHR, THNSL2, C1R, POSTN,
MMP3, TERC, USB1, ISG20, CDR3, ST8SIA4, CCR5, SERPINE1, CYP1A1, ERVK-25, VDR, ERVK-8, DLD, COL3A1, ICAM1, GPR141, PARN, CDKN2B-AS1, CCL2, PLG, DEFB103B, CASP3, PTGES2, INPP5D, CTLA4,
TLR4, CXCL8, IL2RA, IL12RB2, ANP32B, IL6R, TNFSF13B, GGTLC5P, HMGB1, IL1B, CAMP, GLT6D1, MST1, IGFBP5, ERVK-19, DEFB104A, FOXP3, PADI4, AGER, CCL5, WRAP53, TINF2, PPARA, IL11, GSTM1,
PTGES3, MT-CO2, NHP2, HAX1, IL17A, ADGRE1, CYP2E1, IL13, HMOX1, CSF1, TNFSF11, IL22, RTEL1, SLAMF7, ITGAM, FBN1, SLC7A9, F2RL1, MFGE8, ELN, PTGES, FERMT1, S100A4, GATA3, NOTCH2,
NFKB1, THBS1, ALDH2, FGF3, MBL3P, ERVK-21, PTPRA, GGT2P, IRF5, NCR1, DDX39B, DEFB1, CXCR2, FCGR3A, HSPA14, TAC1, VIP, ERCC2, TIMP3, IL18, TERT, MMP9, NKAIN2, CD1D, CDKN2A,
SNRPN, DHX40, MET, PIN1, DDX39A, C3, DKC1, TP53, C20orf181, LEPROT, OSM, EDIL3, LOC107984148, TRBV20OR9-2, HSPD1, DEFB4A, TLR2, TMPRSS13, TBX21, ADRB1, ERVK-7, MMP2, TIMP4, DEFB4B, AGT,
TNFRSF11B, PPARG, IFI16, MMP12, CTC1, DEFB104B, GGTLC4P, MME, NLRP10, EPHB2, FCGR2A, IL16, CRP, NCR2, TIMP2, LTF, VAMP3, MMP1, ZNF410, PKP2, NOP10, S100A2, JMJD6, PON1, PRTN3,
APOE, DEFA1A3, CCL20, MIR17, IL10, VCAM1, GTF2H5, CLDN1, PRDM1, CRYGD, NME8, CTSG, ERVK-24, MMP13, BTF3P11, LEPR, IL4, ERVK-10, IL2, ERVK-9, ELANE, STAT2, HLA-DRB1, C1S, PLEK,
LAD1, GORAB, CAV1, IL34, TGFB1, SP1, IL12A, CXCL5, LYST, ITGB2

Gene list: Periodontitis
